Agaricus xanthodermus: curated Gene Ontology annotations
Source: UniProt-GOA
Evidence codes: EXP inferred from experiment

extracellular region (cellular component, GO:0005576)
- pdh1 (Pyranose dehydrogenase): located in, EXP PMID:17227387

pyranose dehydrogenase (acceptor) activity (molecular function, GO:0033718)
- pdh1: enables, EXP PMID:17227387; enables, EXP PMID:24970179
